Organism: Xenopus laevis
Source: Alliance of Genome Resources disease annotations
Evidence codes: IEA electronic annotation

Associated genes (1):
- spag1.S (sperm associated antigen 1 S homeolog): implicated via orthology, IEA based on SPAG1 (Hsa)

Disease: primary ciliary dyskinesia 28
A primary ciliary dyskinesia that is characterized by autosomal recessive inheritance with outer and inner dynein arm defect, recurrent upper and lower airway disease, bronchiectasis, and decreased fertility and has material basis in homozygous or compound heterozygous mutation in the SPAG1 gene on chromosome 8q22.
Identifier: DOID:0110607
Synonyms: CILD28; primary ciliary dyskinesia 28 with or without situs inversus; SPAG1-RELATED DISORDERS
Parent terms: is a primary ciliary dyskinesia
